# regulation of metanephros size

Organism: Homo sapiens
Source: Gene Ontology annotations
Aspect: biological process
Evidence codes: IEA electronic annotation; IMP mutant phenotype

Any process that modulates the size of a metanephric kidney.

Genes annotated directly (2):
- AGTR2 (angiotensin II receptor type 2): involved in, IEA
- PAX2 (paired box 2): involved in, IMP PMID:17513325

Identifier: GO:0035566
Synonyms: regulation of metanephric kidney size
Parent terms: is a regulation of kidney size; part of metanephros morphogenesis
